Disease: Frontal bossing
Species: Homo sapiens
Database: DisGeNET, all sources
UMLS: C0221354
Class: Congenital Abnormality

Score 0.1 to 0.3 (320):
NSD1, ABL1, ACO2, ACOX1, ADK, ACAN, ALPL, APC, ATIC, RERE, BGN, BMPR1A, BRCA1, BRAF, BRCA2, BUB1, BUB1B, RUNX2, CBL, CDKN1C, CHD1, CHD3, CHRNA7, CLCN7, COL1A1,
COL1A2, COL2A1, COL10A1, COL11A1, CREBBP, CTBP1, CTNS, CTSK, CYP27B1, DHCR24, DLX3, SLC26A2, DVL1, DVL3, EDA, EFNB1, EP300, EPB41, ERCC4, ERF, FANCA, FANCC, FANCD2, FANCE, FANCB,
FANCF, FANCG, FBN1, FBN2, FGFR1, FGFR3, FGFR2, FH, FLI1, FLII, FLNA, FLNB, FMR1, MTOR, FUCA1, FZD2, GABRD, GJA1, GJA5, GJA8, GK, GLB1, GLI3, GNS, GRIN1,
GYPC, H3-3A, HBA1, HBA2, HBB, HNRNPU, HOXD13, HRAS, HSD17B4, IDUA, IGF2, INPPL1, KCNJ1, KIF22, KRAS, LBR, LETM1, LIFR, LRP4, LRP5, MAN2B1, MID1, MITF, KMT2A, MMP2,
ALDH6A1, MOCS1, MOCS2, MSX2, TRIM37, NEU1, NF1, NFIX, NFKBIA, TONSL, NID1, NONO, NPR2, NRAS, ROR2, DDR2, OCRL, OPHN1, SIX6, ORC1, P4HB, PAFAH1B1, PAK1, PDE6D, PDHA1,
PEX7, PHEX, PIK3CA, PIK3R1, PIK3R2, POLE, POR, POU1F1, PPM1B, MAP2K1, MAP2K2, PTCH1, PTEN, PTHLH, PEX5, PYCR1, ALDH18A1, RAD51, RAD51C, RPS6KA3, SCN1A, SCN8A, SKI, SLC3A1, SON,
SOX2, SOX5, SPTA1, SPTB, STAT3, TBCE, TBX15, TCF12, TCF20, TCOF1, TGFB1, TRPS1, TWIST1, VDR, NSD2, NELFA, WNT5A, XRCC2, YWHAE, ZIC1, PCGF2, ZNF148, HMGA2, NAA10, PLA2G6,
OFD1, CNTNAP1, KCNAB2, IKBKG, PTCH2, MPDZ, HERC1, KYNU, AIP, BUB3, TRIP13, TRIP11, NRXN1, RECQL4, CRIPT, CHST3, PIGL, TBX4, POLR1C, PREPL, SKIC3, CEP57, IFT140, HDAC4, KIAA0586,
PTDSS1, CUL7, KIAA0753, SEC24D, WASHC5, MED12, HDAC6, GNE, GPC6, CWC27, APC2, TCIRG1, MAD2L2, SEC23A, DEAF1, EBP, STAG2, SIX2, RAI1, EDAR, POLR3A, KPTN, MAN1B1, KDM1A, IQSEC2,
KATNIP, DENND5A, SATB2, OBSL1, SPECC1L, SIK3, MED13L, DICER1, ATP6V0A2, PIGN, LEMD3, AMACR, COG4, SETBP1, CNTNAP2, TCTN3, B3GAT3, INTU, CCDC22, SETD2, UBE2T, ANKRD11, SNX10, DSE, SOST,
PAM16, GMNN, POLR1D, IFT52, TMEM216, MBTPS2, ACTL6B, SUFU, PRMT7, MAGEL2, NCAPG2, DYNC2I1, FANCL, RFWD3, ATAD3A, FANCI, RNPC3, IFT122, MBD5, GATAD2B, TBC1D24, ARID1B, WDR35, IFT80, FANCM,
WDR19, NLRC4, EDA2R, ALX4, PRDM16, SMOC1, NXN, UPF3B, CPLANE1, DYNC2H1, PALB2, ALG9, CAMKMT, CSPP1, B9D2, DDX59, GPR101, ITCH, SPRTN, CCDC8, BRIP1, ANTXR1, SLX4, DYNC2I2, KLC4,
IFT43, C12orf57, NLRP3, RAB39B, CYP2R1, EDARADD, AMER1, SLC34A3, B3GLCT, CKAP2L, POLR3H, ARID2, BRWD3, H19, UNC80, FAM149B1, KIF7, D2HGDH, CRPPA, SCN1A-AS1

Score below 0.1, mostly text-mined (1):
- PTPA (protein phosphatase 2 phosphatase activator)
